Organism: Arabidopsis thaliana
Source: Gene Ontology annotations
Aspect: molecular function
Evidence codes: IBA biological aspect of ancestor; IDA direct assay; IEA electronic annotation

Genes annotated directly (1):
- LDA (limit dextrinase): enables, IDA PMID:18815382; IEA; IBA

GO term: pullulanase activity
Catalysis of the hydrolysis of (1,6)-alpha-D-glucosidic linkages in pullulan (a linear polymer of alpha-(1,6)-linked maltotriose units) and in amylopectin and glycogen, and the a- and b-limit dextrins of amylopectin and glycogen.
Identifier: GO:0051060
Synonyms: alpha-dextrin endo-1,6-alpha-glucosidase activity; amylopectin 6-glucanohydrolase activity; pullulan 6-glucanohydrolase activity
Parent terms: is a hydrolase activity, hydrolyzing O-glycosyl compounds
